Organism: Homo sapiens
Source: ChEA3 tissue library, breast
Content: genes co-expressed with the factor in samples of this tissue

Co-expressed genes (300):
ZNF66, PGBD4, GPLD1, ABC7-42418200C9.1, ALG14, CACNA1A, EMX2, ZNF333, PPIL6, ZNF268, DAW1, TBR1, PCDHB1, CDKL1, TRIM72, CCDC180, GCM1, CELF5, ZC2HC1C, SUZ12P1, RPS3AP46, AC008686.1, GRIA4, KCNJ15, LMO3,
GPALPP1, BCORP1, RSRC1, ZNF546, KHDC1, KLLN, MYO3B, AP002962.1, ZNF286B, FAM76A, HMGN1P14, DPP6, TOGARAM2, RP11-44F14.1, EFCAB5, PCNX2, IL5RA, MIR9-1HG, CD3G, ZNF578, SERAC1, SCLY, SCUBE1, CELF4, GALR1,
LLNLF-187D8.1, PPIAL4G, GSTO2, KCNMB1, PDGFA, TMC2, CCDC169, KRTAP8-3P, RP11-153M7.3, SYCP3, PTGIR, MRO, NIFKP4, LRRC37A, SRGAP2B, FBXO48, SLC4A1, GBP1P1, SLC3A1, GLIPR1L2, ATP10B, CTD-2311M21.2, IYD, GPR35, SULT1A1,
INO80C, PCBD2, OPRM1, HTN1, KCNV1, TMEM236, ANKRD20A3P, LRRC2, RP11-113I24.1, CSF2RA, KCTD19, ZNF483, ZNF519, LCLAT1, GSG1, FGF13, ZNF99, KLRD1, DYNAP, TVP23A, GYG2P1, ELAVL3, ZNF70, FKBP9P1, DCLRE1C,
RPS2P45, PPM1N, RP11-15B24.5, TCAF2, RAB2B, NANOG, MTHFD2P1, UNC80, SLFN12L, ZNF100, RP11-22K10.1, EYS, TPH2, ZNF688, EFR3B, STK33, ABHD1, HLA-DQA1, EFCAB6, SLITRK5, ZNF670-ZNF695, TSPAN19, AC083899.1, CYB5R4, AC008072.1,
CFAP69, COL19A1, RP11-408E5.8, MYLK3, TMEM212, ATP5F1AP10, PPP5D1P, DZANK1, CRYBB2P1, NOX4, SLC4A5, C2orf81, RP11-307A17.2, CNR2, EFCAB11, PIAS2, MCF2L2, SHISA9, DNAL1, DNAAF4, EPPIN, GADL1, TSPY12P, AGBL1, PDP2,
ZNF154, UNC13C, IFT81, FEM1A, DDX25, ATP6AP1L, ATXN3, RNASEH2B, DELEC1, ABRAXAS1, ERCC4, CA5A, RPLP0P2, ZNF471, PCDHA4, RP11-507M3.1, CACNB4, OLA1P2, RHD, XKR9, AC091493.1, MAS1, RP11-1J4.1, GPR85, CCDC144A,
RNFT2, HIF3A, CCDC125, ANKRD20A19P, IQCF3, CMSS1, LCTL, GRAMD4P3, OPRK1, CDC27P1, PATE4, ZNF493, DNTTIP2, SLC38A6, CDKL5, RP11-749H20.3, CAPS2, RP11-74M13.4, RGR, SCN3B, TRMT9B, CYP3A5, LINC00680, AFMID, AL023806.1,
PDE11A, CCDC30, IGHVIII-67-3, RP11-617J18.1, CORIN, AC007040.11, RP11-169L17.3, APOL4, RP11-111M22.2, KRTAP8-2P, RIPPLY3, SLC7A14, DCDC1, RP11-109F19.1, MTND4LP25, LECT2, CTD-2369P2.10, RP11-483E23.10, MTRFR, RP11-551L14.4, LINC02210, TTC39C, RP11-455G16.1, TFAP4, TEX35,
C4orf36, SULT1B1, CYP46A1, RP11-450H5.4, ZKSCAN3, NQO2, SYT14, HTN3, ADCY2, TEX9, RP3-491M17.1, UTS2B, WTIP, ARHGAP15, HNRNPA1P54, TMEM192, VDAC1P8, GRM3, RP1-274L7.4, MTO1, SLC25A48, ZNF891, LDHAL6CP, TCTN1, CTA-125H2.3,
C4BPB, ASPA, TVP23C, WDPCP, ABCC9, HYKK, H2BC26, RPS29P24, CCDC148, TECRL, AC008132.13, OR7E94P, AP4S1, CNGB1, ODF2L, TCEANC2, BCDIN3D, NUDT6, FPGT-TNNI3K, TIMM50, KCNH5, WI2-2221J1.1, C3orf62, TMEM182, KLHL33,
ALG11, PGBD2, FSIP2, RP5-1000K24.2, MS4A10, CYB5R5, ADRB1, RP11-373F14.2, CHST6, KIR3DX1, TMEM45A, TPTE2P2, SENP2, SPATA17, PARP15, SPP2, CRPPA, ST8SIA1, ZSWIM1, MTND3P3, ABCA9, CTCFL, RP11-26F2.2, SLC16A10, ARHGAP28

Transcription factor: FOXP2 (forkhead box P2)
